cone-rod dystrophy 3
Xenopus laevis, Alliance of Genome Resources disease annotations

A cone-rod dystrophy that has material basis in homozygous or compound heterozygous mutation in the ABCA4 gene on chromosome 1p22.

Identifier: DOID:0111013
Synonyms: CORD3
Parent terms: is a cone-rod dystrophy
Evidence codes: IEA electronic annotation

Associated genes (1):
- abca4.L (ATP binding cassette subfamily A member 4 L homeolog): implicated via orthology, IEA based on ABCA4 (Hsa)
